MIIP (Homo sapiens): relations recorded in curated interaction databases

MIIP interacts with ADAMTSL4 (IntAct) [PMID 31515488]; APEX1 (BioGRID) [PMID 28986522]; ARRB1 (BioGRID) [PMID 33961781]; ARRB2 (BioGRID) [PMID 33961781]; BCAS2 (IntAct/BioGRID) [PMID 32296183]; CCDC120 (IntAct/BioGRID) [PMID 32296183]; CCNF (BioGRID) [PMID 36114006]; CEP135 (IntAct/BioGRID) [PMID 26638075, 34079125]; CHAT (IntAct) [PMID 32814053]; CYSRT1 (IntAct/BioGRID) [PMID 32296183]; DCAF15 (BioGRID) [PMID 31452512]; EFHC1 (IntAct/BioGRID) [PMID 32296183]; EIF3E (IntAct/BioGRID) [PMID 32296183]; FGFR3 (IntAct) [PMID 32814053]; FRS3 (IntAct/BioGRID) [PMID 32296183]; GRN (BioGRID) [PMID 33961781]; GSN (IntAct) [PMID 32814053]; HDAC6 (BioGRID) [PMID 20008322]; HRAS (IntAct) [PMID 32814053]; ITGB3 (BioGRID) [PMID 36130933]; KCTD9 (IntAct/BioGRID) [PMID 32296183]; KPRP (IntAct/BioGRID) [PMID 32296183]; KRT34 (IntAct/BioGRID) [PMID 32296183]; LIMK1 (IntAct/BioGRID) [PMID 26496610]; MED28 (IntAct/BioGRID) [PMID 32296183].
MIIP interacts with MLLT3 (IntAct/BioGRID) [PMID 32296183, 33961781]; MOB2 (IntAct/BioGRID) [PMID 32296183]; NMT2 (BioGRID) [PMID 33961781]; OIP5 (IntAct/BioGRID) [PMID 32296183]; OTX1 (IntAct/BioGRID) [PMID 32296183]; POC1A (IntAct/BioGRID) [PMID 26638075, 33961781]; POC1B (IntAct/BioGRID) [PMID 26638075, 33961781]; PPP1CA (IntAct/BioGRID) [PMID 22321011]; RCN1 (IntAct/BioGRID) [PMID 30021884]; SFN (IntAct/BioGRID) [PMID 36931259]; SPRED1 (IntAct) [PMID 32814053]; STK16 (IntAct/BioGRID) [PMID 25416956, 31515488]; TCHP (IntAct/BioGRID) [PMID 32296183]; TEKT4 (IntAct/BioGRID) [PMID 32296183]; TLE5 (IntAct/BioGRID) [PMID 32296183]; TRIM55 (IntAct/BioGRID) [PMID 31391242]; TRIM63 (IntAct/BioGRID) [PMID 31391242]; TRIP6 (IntAct/BioGRID) [PMID 32296183]; UBR3 (BioGRID) [PMID 33961781]; USHBP1 (IntAct/BioGRID) [PMID 32296183]; YWHAB (IntAct/BioGRID) [PMID 28514442, 33961781, 36931259]; YWHAE (IntAct/BioGRID) [PMID 33961781, 35271311, 36931259]; YWHAG (IntAct/BioGRID) [PMID 28514442, 33961781, 36931259]; YWHAH (IntAct/BioGRID) [PMID 36931259]; YWHAQ (IntAct/BioGRID) [PMID 28514442, 33961781, 36931259].
MIIP interacts with YWHAZ (IntAct/BioGRID) [PMID 36931259]; ZDHHC17 (IntAct/BioGRID) [PMID 24705354]; ZNF417 (IntAct/BioGRID) [PMID 32296183].